Organism: Homo sapiens
Source: Enrichr
Each entry lists genes read from a pathway figure of a published paper.

## PMC7794837 F1
Genes: TRPM2, ZAP70, TRPM7, TRPM4, FOXP3, IL2

## PMC2891859 F1
Genes: RET, GDNF, BDNF, BCL2, FYN, GFRA1

## PMC6087673 F1
Genes: CAD, FAS, BAX, FADD, BID

## PMC6477167 F1
Genes: CD4, CCL12, CCL20, CCL2, CCR7, MMP9

## PMC6477733 F3
Genes: ADH4, TAL1, FAT1, POT1A, ACP1, POT1, ADH6

## PMC6478123 F2
Genes: ACLY, GAMT, LPIN1, PANK1, FAS, ALOX5

## PMC6478758 F3
Genes: MYD88, STAT3, TRAF6, IRAK1, CCL3, TNF, TLR4

## PMC6478827 F6
Genes: SMAD3, CCND2, MYC, SMAD7, MTOR

## PMC6479799 F2
Genes: RHOA, JUND, SRC, CBR1, GPR55, MTOR

## PMC6480217 F7
Genes: KEAP1, TXNRD1, ASNS, AKR1B10, TRIB3, NGF, ATF4, AKR1B8

## PMC5226613 F3
Genes: TLR2, MYD88, TRAF6, TLR6, MTOR, EGFR, TLR4

## PMC2777340 F4
Genes: RHEB, PTEN, TSC2, TSC1, GRB2, RICTOR, PDK1, SHE

## PMC6480582 F7
Genes: PPARA, ACSL1, NDP, HMGCR, CD36

## PMC6482165 F1
Genes: MC3R, POMC, ARC, STAT3, NPY, AGRP, TLR4, FOXO1

## PMC6482218 F1
Genes: BDNF, TSC22D3, IGF2, MEST, NR3C2, FKBP5, NR3C1, MBL2

## PMC6482252 F1
Genes: ABCA1, ACAT1, ABCG1, CD36, ESR1, LDLR

## PMC6482253 F1
Genes: MFN2, TSC2, TSC1, RICTOR, PDK1, MFN1

## PMC5899030 F3
Genes: POMC, GPR171, NPY, MC4R, AGRP, GPR83

## PMC6484783 F2
Genes: KPNB1, CDAN1, IPO9, SETDB1, TLK2, IPO4, TLK1, NASP

## PMC6484897 F1
Genes: TLR2, TLR1, MYD88, IRF3, TLR9, TLR6, TLR5, TLR4

## PMC6485244 F2
Genes: BRD4, RELA, IL6, SNAI1, IRF7

## PMC6485421 F1
Genes: CXCL10, MYD88, IRF3, IFNG, IRF7, NOS2

## PMC64856 F9
Genes: CAD, HP, KLHL27, PPY, COMT

## PMC5448109 F6
Genes: PCNA, POLB, FEN1, EXO1, POLL, POLI

## PMC6487091 F3
Genes: JUN, KEAP1, MYC, BRAF, KRAS

## PMC6487480 F1
Genes: MTAP, SMOX, ARG1, ADO, PAOX, APRT

## PMC6487669 F16
Genes: CAD, CMPK2, CTPS2, UMPS, DHODH

## PMC6487791 F2
Genes: SMAD3, TXN, SMAD2, CDK4, MRE11, SLC7A11, RAD50, PIN1

## PMC6489690 F4
Genes: LATS1, TAFAZZIN, MST1, CDK1, LZTS1, LPA, MOB1A

## PMC3121779 F15
Genes: LBP, RHO, PBK, CD14, CDC42

## PMC6491460 F2
Genes: MUC1, MYD88, MAVS, NLRP3, TLR7, TLR5, TLR4, TLR3

## PMC6491677 F1
Genes: CCT2, HGF, TNF, TRAF2, ADAMTS13, VEGFA

## PMC6491684 F8
Genes: BDNF, NTF3, CASP3, DCX, MKI67

## PMC7332907 F2
Genes: IL22, XBP1, IRF4, STAT3, IL22B, ALDH1A2, NLRP3, AP2B1

## PMC6491942 F10
Genes: KSR2, STAT3, TLR9, MET, NFATC1

## PMC6492270 F1
Genes: SP1, GSK3B, XBP1, G6PD, G6PDX, OGT

## PMC6492276 F2
Genes: PIGQ, GFPT1, GNPNAT1, PGM3, OGT, UAP1, GPI

## PMC6492362 F7
Genes: LATS2, LATS1, MST1, CAPG, SAV1

## PMC7214455 F1
Genes: CASP8, RIPK3, TRADD, CASP3, FADD, TRAF2, MLKL, RIPK1

## PMC6492940 F5
Genes: ENDOG, APAF1, STAR, GPER1, BAX


Collection: PFOCR Pathways 2023
